# gamma-aminobutyric acid signaling pathway

Organism: Drosophila melanogaster
Source: Gene Ontology annotations
Aspect: biological process
Evidence codes: IBA biological aspect of ancestor; IDA direct assay; IMP mutant phenotype

The series of molecular signals generated by the binding of gamma-aminobutyric acid (GABA, 4-aminobutyrate), an amino acid which acts as a neurotransmitter in some organisms, to its receptor on the surface of a target cell.

Genes annotated directly (4):
- GABA-B-R1 (metabotropic GABA-B receptor subtype 1): involved in, IDA PMID:11168554; IBA
- GABA-B-R2 (metabotropic GABA-B receptor subtype 2): involved in, IDA PMID:11168554; IBA
- GABA-B-R3 (metabotropic GABA-B receptor subtype 3): involved in, IBA
- Lztr1 (Leucine zipper like transcription regulator 1): involved in, IMP PMID:32339168

Identifier: GO:0007214
Synonyms: 4-aminobutanoate signaling pathway; 4-aminobutanoate signalling pathway; 4-aminobutyrate signaling pathway; 4-aminobutyrate signalling pathway; GABA signaling pathway; GABA signalling pathway
Parent terms: is a cell-cell signaling
